# side of membrane

Organism: Pseudomonas aeruginosa PAO1
Source: Gene Ontology annotations
Aspect: cellular component
Evidence codes: IEA electronic annotation

A cellular component consisting of one leaflet of a membrane bilayer and any protein embedded or anchored in it or attached to its surface.

Genes annotated directly (1):
- PA0452 (hypothetical protein): located in, IEA

Further genes annotated to more specific terms (18):
- wzy (B-band O-antigen polymerase)
- PA4423 (hypothetical protein)
- rne (ribonuclease E)
- PA0938 (hypothetical protein)
- putA (bifunctional proline dehydrogenase/pyrroline-5-carboxylate dehydrogenase)
- PA5294 (multidrug efflux protein NorA)
- bamD
- tadZ (hypothetical protein)
- fleN (flagellar synthesis regulator FleN)
- ftsA (cell division protein FtsA)
- omlA (outer membrane lipoprotein OmlA)
- waaL (O-antigen ligase WaaL)
- opr86 (outer membrane protein Opr86)
- wzx (O-antigen translocase)
- PA1361 (multidrug resistance protein PmpM)
- wzz (O-antigen chain length regulator)
- PA2542 (hypothetical protein)
- minD (cell division inhibitor MinD)

Identifier: GO:0098552
Parent terms: is a cellular anatomical structure; part of membrane
Child terms with annotated genes: external side of plasma membrane (8); periplasmic side of cell outer membrane (4); cytoplasmic side of membrane (6)
